Organism: Homo sapiens
Source: Enrichr library DSigDB
Set type: genes related to a drug: targets, kinase assay hits, perturbation signatures and literature links
Resource: http://tanlab.ucdenver.edu/DSigDB/DSigDBv1.0/

Genes (21):
- UGT1A7 (UDP glucuronosyltransferase family 1 member A7)
- UGT1A10 (UDP glucuronosyltransferase family 1 member A10)
- TNNC1 (troponin C1, slow skeletal and cardiac type)
- TDP1 (tyrosyl-DNA phosphodiesterase 1)
- UGT1A6 (UDP glucuronosyltransferase family 1 member A6)
- UGT1A1 (UDP glucuronosyltransferase family 1 member A1)
- PPARA (peroxisome proliferator activated receptor alpha)
- ABCC3 (ATP binding cassette subfamily C member 3)
- SULT2A1 (sulfotransferase family 2A member 1)
- NR1I2 (nuclear receptor subfamily 1 group I member 2)
- UGT1A8 (UDP glucuronosyltransferase family 1 member A8)
- UGT1A4 (UDP glucuronosyltransferase family 1 member A4)
- NR3C1 (nuclear receptor subfamily 3 group C member 1)
- TNNI3 (troponin I3, cardiac type)
- SLCO1A2 (solute carrier organic anion transporter family member 1A2)
- CYP3A4 (cytochrome P450 family 3 subfamily A member 4)
- UGT1A5 (UDP glucuronosyltransferase family 1 member A5)
- TNNT2 (troponin T2, cardiac type)
- UGT1A9 (UDP glucuronosyltransferase family 1 member A9)
- NFE2L2 (NFE2 like bZIP transcription factor 2)
- UGT1A3 (UDP glucuronosyltransferase family 1 member A3)

Gene list: PREGNENOLONE CARBONITRILE CTD 00006611
